amyotrophic lateral sclerosis type 8
Mus musculus, Alliance of Genome Resources disease annotations

An amyotrophic lateral sclerosis that has material basis in mutation in the VAPB gene on chromosome 20.

Identifier: DOID:0050752
Synonyms: ALS8; amyotrophic lateral sclerosis 8
Parent terms: is a amyotrophic lateral sclerosis
Evidence codes: IEA electronic annotation

Associated genes (2):
- Vapa (vesicle-associated membrane protein, associated protein A): implicated via orthology, IEA based on SCS2 (Sce), SCS22 (Sce), Vap33 (Dme)
- Vapb (vesicle-associated membrane protein, associated protein B and C): implicated via orthology, IEA based on SCS2 (Sce), SCS22 (Sce), VAPB (Hsa), Vap33 (Dme)
